# L-histidine transmembrane transporter activity (GO:0005290)

Organism: Homo sapiens
Source: miEAA, GO Annotations indirect mature

microRNAs (111):
- hsa-miR-541-3p
- hsa-miR-3677-5p
- hsa-miR-6744-3p
- hsa-miR-3158-5p
- hsa-miR-6855-5p
- hsa-miR-5001-5p
- hsa-miR-3668
- hsa-miR-191-5p
- hsa-miR-3919
- hsa-miR-92a-3p
- hsa-miR-657
- hsa-miR-2467-3p
- hsa-miR-3170
- hsa-miR-1251-3p
- hsa-miR-302b-5p
- hsa-miR-3916
- hsa-miR-6739-3p
- hsa-miR-125b-5p
- hsa-miR-671-5p
- hsa-miR-4731-5p
- hsa-miR-24-3p
- hsa-miR-6804-5p
- hsa-miR-4668-3p
- hsa-miR-6876-5p
- hsa-miR-181d-5p
- hsa-miR-4733-3p
- hsa-miR-652-3p
- hsa-miR-26a-5p
- hsa-miR-4283
- hsa-miR-6829-5p
- hsa-miR-660-3p
- hsa-miR-6766-5p
- hsa-miR-181a-5p
- hsa-miR-6749-3p
- hsa-miR-151a-5p
- hsa-miR-492
- hsa-miR-4778-3p
- hsa-miR-328-3p
- hsa-miR-3661
- hsa-miR-4492
- hsa-miR-6858-5p
- hsa-miR-651-3p
- hsa-miR-185-3p
- hsa-miR-877-3p
- hsa-miR-4741
- hsa-miR-3922-3p
- hsa-let-7b-5p
- hsa-miR-181b-5p
- hsa-miR-3678-3p
- hsa-miR-5693
- hsa-miR-6890-5p
- hsa-miR-3688-3p
- hsa-miR-3176
- hsa-miR-6875-3p
- hsa-miR-6881-3p
- hsa-miR-3620-5p
- hsa-miR-4435
- hsa-miR-122-5p
- hsa-miR-32-5p
- hsa-miR-551b-5p
- hsa-miR-186-5p
- hsa-miR-4498
- hsa-miR-3148
- hsa-miR-26b-5p
- hsa-miR-4757-5p
- hsa-miR-6878-3p
- hsa-miR-16-5p
- hsa-miR-4717-3p
- hsa-miR-4694-3p
- hsa-miR-5589-3p
- hsa-miR-4756-3p
- hsa-miR-548c-3p
- hsa-miR-631
- hsa-miR-654-5p
- hsa-miR-3665
- hsa-miR-124-3p
- hsa-miR-6792-3p
- hsa-miR-7852-3p
- hsa-miR-92b-3p
- hsa-miR-375-3p
- hsa-miR-762
- hsa-miR-1260b
- hsa-miR-193b-5p
- hsa-miR-5193
- hsa-miR-4476
- hsa-miR-6829-3p
- hsa-miR-6828-5p
- hsa-miR-4537
- hsa-miR-4489
- hsa-miR-4786-3p
- hsa-miR-155-5p
- hsa-miR-5680
- hsa-miR-4675
- hsa-miR-4689
- hsa-miR-1281
- hsa-miR-181c-5p
- hsa-miR-6079
- hsa-miR-2116-3p
- hsa-miR-6756-5p
- hsa-miR-3150b-3p
- hsa-miR-4802-3p
- hsa-miR-1587
- hsa-miR-3978
- hsa-miR-302d-5p
- hsa-miR-1205
- hsa-miR-3194-5p
- hsa-miR-6791-3p
- hsa-miR-4691-5p
- hsa-miR-4784
- hsa-miR-4656
- hsa-miR-30a-5p
